Set: HABP2
Species: Homo sapiens
Database: Harmonizome dataset Pathway Commons Protein-Protein Interactions
Description: hyaluronan binding protein 2. The protein encoded by this gene is an extracellular serine protease that binds hyaluronic acid and is involved in cell adhesion. The encoded protein is synthesized as a single chain, but then undergoes an autoproteolytic event to form the functional heterodimer. Further autoproteolysis leads to smaller, inactive peptides. This protease is known to cleave urinary plasminogen activator, coagulation factor VII, and the alpha and beta chains of fibrinogen, but not prothrombin, plasminogen, or the gamma chain of fibrinogen. Two transcript variants encoding different isoforms have been found for this gene. [provided by RefSeq, Apr 2010] (NCBI Entrez Gene Database, 3026)
Link: http://www.ncbi.nlm.nih.gov/gene/3026
Set type: interacting protein
Association: protein-protein associations from low-throughput or high-throughput protein-protein interaction data
Measurement: association by data aggregation

Genes (10):
COL4A1, COL4A4, COL4A5, COL4A3, ONECUT1, COL4A6, COL4A2, HNF1A, KNG1, PARP2
